GO term: cellular response to gamma radiation
Species: Danio rerio
Database: Gene Ontology annotations
Description: Any process that results in a change in state or activity of a cell (in terms of movement, secretion, enzyme production, gene expression, etc.) as a result of a gamma radiation stimulus. Gamma radiation is a form of electromagnetic radiation (EMR) or light emission of a specific frequency produced from sub-atomic particle interaction, such as electron-positron annihilation and radioactive decay. Gamma rays are generally characterized as EMR having the highest frequency and energy, and also the shortest wavelength, within the electromagnetic radiation spectrum.
Identifier: GO:0071480
Parent terms: is a response to gamma radiation; is a cellular response to ionizing radiation
Aspect: biological process
Evidence codes: IBA biological aspect of ancestor; IEA electronic annotation

Genes annotated directly (3):
- atm (ATM serine/threonine kinase): involved in, IBA
- si:dkey-74k8.3 (si:dkey-74k8.3): involved in, IEA
- tmem109 (transmembrane protein 109): involved in, IEA; IBA
